mitotic cell cycle phase transition
Macaca mulatta, Gene Ontology annotations

The cell cycle process by which a cell commits to entering the next mitotic cell cycle phase.

Identifier: GO:0044772
Parent terms: is a cell cycle phase transition; is a mitotic cell cycle process
Child terms with annotated genes: G1/S transition of mitotic cell cycle (49); G2/M transition of mitotic cell cycle (30); metaphase/anaphase transition of mitotic cell cycle (4); exit from mitosis (9)
Aspect: biological process
Evidence codes: IBA biological aspect of ancestor; IEA electronic annotation

Genes annotated directly (2):
- CKS1B (CDC28 protein kinase regulatory subunit 1B): involved in, IBA
- CKS2 (CDC28 protein kinase regulatory subunit 2): involved in, IBA

Genes annotated directly: involved in, IEA (5):
- LATS2 (large tumor suppressor kinase 2)
- LATS1 (large tumor suppressor kinase 1)
- CCNA2 (cyclin A2)
- CCNB2 (cyclin B2)
- CCNB1 (cyclin B1)

Further genes annotated to more specific terms (82):
- CDC25A (cell division cycle 25A)
- CDC25C (cell division cycle 25C)
- USP29 (ubiquitin specific peptidase 29)
- F6ZX38
- E2F3 (E2F transcription factor 3)
- CDC27 (cell division cycle 27)
- ANAPC2 (anaphase promoting complex subunit 2)
- HINFP (histone H4 transcription factor)
- CDK6 (cyclin dependent kinase 6)
- FBXL7 (F-box and leucine rich repeat protein 7)
- CHMP7 (charged multivesicular body protein 7)
- CDC25B (cell division cycle 25B)
- PIM2 (Pim-2 proto-oncogene, serine/threonine kinase)
- BRSK1 (BR serine/threonine kinase 1)
- USP37 (ubiquitin specific peptidase 37)
- RPS6KB1 (ribosomal protein S6 kinase B1)
- CCNE2 (cyclin E2)
- CDK4 (cyclin dependent kinase 4)
- SPDYA (speedy/RINGO cell cycle regulator family member A)
- POLE (DNA polymerase epsilon, catalytic subunit)
- CHMP2A (charged multivesicular body protein 2A)
- CCNB3 (cyclin B3)
- CACUL1 (CDK2 associated cullin domain 1)
- CCND1 (cyclin D1)
- CLASP2 (cytoplasmic linker associated protein 2)
- CTDP1 (CTD phosphatase subunit 1)
- MYC (MYC proto-oncogene, bHLH transcription factor)
- ARPP19 (cAMP regulated phosphoprotein 19)
- TACC3 (transforming acidic coiled-coil containing protein 3)
- PLK2 (polo like kinase 2)
- CUL2 (cullin 2)
- FOXM1 (forkhead box M1)
- EPS8 (EGFR pathway substrate 8, signaling adaptor)
- SKP2 (S-phase kinase associated protein 2)
- CDK3 (cyclin dependent kinase 3)
- CCNO (cyclin O)
- KDM8 (lysine demethylase 8)
- NES (nestin)
- TRIM71 (tripartite motif containing 71)
- CCNF (cyclin F)
- USP22 (ubiquitin specific peptidase 22)
- RCC1 (regulator of chromosome condensation 1)
- TPD52L1 (TPD52 like 1)
- CCNA1 (cyclin A1)
- EIF4EBP1 (eukaryotic translation initiation factor 4E binding protein 1)
- CCNG2 (cyclin G2)
- CCNE1 (cyclin E1)
- NEK2 (NIMA related kinase 2)
- CCNJ (cyclin J)
- PLCB1 (phospholipase C beta 1)
- BRSK2 (BR serine/threonine kinase 2)
- CDK1 (cyclin dependent kinase 1)
- USP26 (ubiquitin specific peptidase 26)
- CHMP4B (charged multivesicular body protein 4B)
- PHF8 (PHD finger protein 8)
- CCNJL (cyclin J like)
- TAF2 (TATA-box binding protein associated factor 2)
- CCNI2 (cyclin I family member 2)
- ANAPC1 (anaphase promoting complex subunit 1)
- EIF4E (eukaryotic translation initiation factor 4E)
- UBE2S (ubiquitin conjugating enzyme E2 S)
- CDK14 (cyclin dependent kinase 14)
- PPP6C (protein phosphatase 6 catalytic subunit)
- UBE2A (ubiquitin conjugating enzyme E2 A)
- CHEK2 (checkpoint kinase 2)
- CCNI (cyclin I)
- LOC114675532
- CCNY (cyclin Y)
- PLK1 (polo like kinase 1)
- CCND3 (cyclin D3)
- CDKN1B (cyclin dependent kinase inhibitor 1B)
- CCNG1 (cyclin G1)
- USH1C (USH1 protein network component harmonin)
- SPAST (spastin)
- MASTL (microtubule associated serine/threonine kinase like)
- ACVR1B (activin A receptor type 1B)
- FBXL15 (F-box and leucine rich repeat protein 15)
- CDK10 (cyclin dependent kinase 10)
- GPR132 (G protein-coupled receptor 132)
- CUL1 (cullin 1)
- CLASP1 (cytoplasmic linker associated protein 1)
- PLK3 (polo like kinase 3)
